Gene set: MAP3K4
Species: Homo sapiens
Database: Harmonizome dataset PhosphoSitePlus Substrates of Kinases
Description: mitogen-activated protein kinase kinase kinase 4. The central core of each mitogen-activated protein kinase (MAPK) pathway is a conserved cascade of 3 protein kinases: an activated MAPK kinase kinase (MAPKKK) phosphorylates and activates a specific MAPK kinase (MAPKK), which then activates a specific MAPK. While the ERK MAPKs are activated by mitogenic stimulation, the CSBP2 and JNK MAPKs are activated by environmental stresses such as osmotic shock, UV irradiation, wound stress, and inflammatory factors. This gene encodes a MAPKKK, the MEKK4 protein, also called MTK1. This protein contains a protein kinase catalytic domain at the C terminus. The N-terminal nonkinase domain may contain a regulatory domain. Expression of MEKK4 in mammalian cells activated the CSBP2 and JNK MAPK pathways, but not the ERK pathway. In vitro kinase studies indicated that recombinant MEKK4 can specifically phosphorylate and activate PRKMK6 and SERK1, MAPKKs that activate CSBP2 and JNK, respectively but cannot phosphorylate PRKMK1, an MAPKK that activates ERKs. MEKK4 is a major mediator of environmental stresses that activate the CSBP2 MAPK pathway, and a minor mediator of the JNK pathway. Several alternatively spliced transcripts encoding distinct isoforms have been described. [provided by RefSeq, May 2014] (NCBI Entrez Gene Database, 4216)
Link: http://www.ncbi.nlm.nih.gov/gene/4216
Set type: kinase
Association: substrate-kinase associations from low-throughput or high-throughput phosphoproteomics data
Measurement: association by data aggregation

Genes (1):
- MAP3K4 (mitogen-activated protein kinase kinase kinase 4)
